PMC4182888-12864 2014 6490 MOESM16 ESM.xlsx-up-mRNA-Unnamed 4
Homo sapiens, Enrichr library Rummagene signatures

Study: PMC4182888
Set type: gene sets mined from supplementary tables of open-access papers
Resource: https://rummagene.com/

Labelled up (75):
ACKR3, ADGRV1, AFMID, AP3S2, B3GNT5, BCAS1, BEST3, CDC50A, CLCN5, CLEC1A, CLN8, CMTM4, CTSH, DHX32, EEPD1, EIF4G3, ERI1, EXTL3, FRY, GATA4, GINS4, GRB2, HIP1, HIPK2, HTRA1,
IFNAR1, IFNAR2, IFNGR2, ING5, ITSN1, KCNC3, KREMEN1, MBOAT7, MICALL2, MLEC, MSRB1, MTF1, NR6A1, NRG1, OPRL1, P4HB, PAM, PCNX2, PDLIM7, PGPEP1, PINK1, PLOD1, PLVAP, PLXNB2, PPFIBP1,
PTPRJ, RAP1GAP2, RFC2, RPTOR, SH3BP2, SIX3, SLC24A4, SSX1, SSX2, SSX2B, SSX3, SSX4, SSX4B, SSX5, SSX6P, SSX7, SSX8P, SSX9P, SULF2, TESK2, TET2, TMEM107, TMEM170B, WBP1L, ZDHHC22
